Set: protein O-linked glycosylation (GO:0006493)
Species: Saccharomyces cerevisiae
Database: YeastEnrichr library GO Biological Process 2018
Set type: genes annotated to a Gene Ontology biological process

Genes (21):
- PMT6 (dolichyl-phosphate-mannose-protein mannosyltransferase PMT6)
- MNT2 (alpha-1,3-mannosyltransferase MNT2)
- KTR2 (mannosyltransferase KTR2)
- OST3 (dolichyl-diphosphooligosaccharide--protein glycotransferase OST3)
- ROT1 (Rot1p)
- KTR6 (putative mannosyltransferase)
- PMT3 (dolichyl-phosphate-mannose-protein mannosyltransferase PMT3)
- MNT3 (alpha-1,3-mannosyltransferase MNT3)
- KTR1 (alpha-1,2-mannosyltransferase KTR1)
- YUR1 (mannosyltransferase YUR1)
- PMT1 (dolichyl-phosphate-mannose-protein mannosyltransferase PMT1)
- MNN1 (alpha-1,3-mannosyltransferase MNN1)
- DPM1 (dolichyl-phosphate beta-D-mannosyltransferase)
- PMT4 (dolichyl-phosphate-mannose-protein mannosyltransferase)
- KRE2 (alpha-1,2-mannosyltransferase KRE2)
- KTR4 (putative mannosyltransferase)
- PMT5 (putative dolichyl-phosphate-mannose-protein mannosyltransferase PMT5)
- MNT4 (putative alpha-1,3-mannosyltransferase)
- MNN4 (Mnn4p)
- KTR3 (mannosyltransferase KTR3)
- PMT2 (dolichyl-phosphate-mannose-protein mannosyltransferase PMT2)
